# positive regulation of phosphatidylinositol biosynthetic process

Organism: Saccharomyces cerevisiae S288C
Source: Gene Ontology annotations
Aspect: biological process
Evidence codes: IBA biological aspect of ancestor; IGI genetic interaction; IMP mutant phenotype

Any process that increases the frequency, rate or extent of the chemical reactions and pathways resulting in the formation of phosphatidylinositol.

Genes annotated directly (3):
- ARF3 (Arf family GTPase ARF3): involved in, IMP PMID:18208507
- VAC7 (Vac7p): involved in, IGI with FAB1 PMID:11950935; IBA
- YEL1 (Arf family guanine nucleotide exchange factor YEL1): involved in, IMP PMID:18208507

Identifier: GO:0010513
Parent terms: is a regulation of phosphatidylinositol biosynthetic process; is a positive regulation of phospholipid biosynthetic process
Regulates: positively regulates phosphatidylinositol biosynthetic process
